GO term: regulation of linear element assembly
Species: Candida albicans SC5314
Database: Gene Ontology annotations
Description: Any process that modulates the rate, frequency or extent of linear element assembly. Linear element assembly is the cell cycle process in which a proteinaceous scaffold, related to the synaptonemal complex, is assembled in association with S. pombe chromosomes during meiotic prophase.
Identifier: GO:0090006
Parent terms: is a regulation of cellular component biogenesis; is a regulation of cellular component organization; is a regulation of homologous chromosome segregation
Regulates: regulates linear element assembly
Child terms with annotated genes: regulation of linear element maturation (1)
Aspect: biological process
Evidence codes: IEA electronic annotation

Genes annotated directly (1):
- HRR25 (serine/threonine protein kinase): acts upstream of or within, IEA

Further genes annotated to more specific terms (1):
- CDC28 (cyclin-dependent serine/threonine-protein kinase)
